endomembrane system
Macaca mulatta, Gene Ontology annotations

A collection of membranous structures involved in transport within the cell. The main components of the endomembrane system are endoplasmic reticulum, Golgi bodies, vesicles, cell membrane and nuclear envelope. Members of the endomembrane system pass materials through each other or though the use of vesicles.

Identifier: GO:0012505
Parent terms: is a cellular anatomical structure
Child terms with annotated genes: nuclear envelope (354); endosome (894); endoplasmic reticulum (1592); Golgi apparatus (1241); clathrin-coated pit (63); transport vesicle (325); secretory granule (313); retromer complex (19); nuclear outer membrane-endoplasmic reticulum membrane network (968); omegasome (5)
Aspect: cellular component
Further genes annotated only to more specific terms: 3326
Evidence codes: IBA biological aspect of ancestor; IEA electronic annotation; ISS sequence or structural similarity

Genes annotated directly (5):
- NRBP1 (nuclear receptor binding protein 1): located in, IEA | is active in, IBA
- RHEB (Ras homolog, mTORC1 binding): is active in, IEA
- SLC6A4 (solute carrier family 6 member 4): located in, IEA; ISS
- STX2 (syntaxin 2): located in, IEA | is active in, IBA
- TAAR1 (trace amine associated receptor 1): is active in, IEA | located in, IEA; ISS

Genes annotated directly: located in, IEA (320):
ABCA3, ABCC1, ABCC11, ABCC12, ABCC2, ABCC5, ABCG1, ABCG4, ADAM15, ADAM22, ADAMTS13, ADTRP, AIG1, ANKRD27, AP1B1, AP1G2, AP2B1, AP3B1, AP3B2, AP3M2, AP4E1, AP4M1, AP4S1, AQP6, AQP8,
ARF1, ARHGAP32, ATP10A, ATP10B, ATP10D, ATP11A, ATP11B, ATP11C, ATP2C1, ATP6AP1, ATP6V1G2, ATP8A1, ATP8A2, ATP8B1, ATP8B2, ATP8B3, ATP8B4, ATP9A, ATP9B, ATR, B4GALT1, BIN1, C15H9orf78, CADPS, CALR,
CAMK1G, CAPN3, CCDC25, CD1A, CD1B, CD1C, CD1E, CD320, CDAN1, CDC42EP1, CDC42EP2, CDC42EP3, CDC42EP4, CHGB, CLCN5, CLINT1, CLN3, CLTC, CNMD, CPE, CREG1, CREG2, CSH1, CSH2, CSH3,
CSH4, CTNS, DEGS1, DIO2, DNM1L, DNM2, DRAM1, DRAM2, DYSF, EEF1E1, ERAP2, ERBB2, ERGIC1, ERGIC2, ERGIC3, ERRFI1, F7C0Z6, F7HI62, F7HKL3, FAF1, FIG4, FNDC3A, FNDC3B, FYN, GABARAP,
GABARAPL1, GALNT18, GALNTL5, GALNTL6, GASK1A, GASK1B, GCA, GDPD5, GH1, GHV, GKN1, GNPAT, GNPDA2, GOLT1A, GOLT1B, GOSR2, GRIN2A, ICA1, ICA1L, IGF2R, IGSF8, ILDR1, ILDR2, JAK1, JAK2,
JMY, KCNQ1, KRAS, LAMP3, LAPTM4A, LAPTM4B, LAPTM5, LARS1, LDLR, LIMK2, LMAN1, LMAN1L, LOC106994601, LOC114669853, LOC114673168, LOC114673169, LOC114675504, LOC702827, LOC716654, LOC718474, LOC735307, LRIF1, LRP8, LSR, LST1,
LZTR1, M6PR, MAN1A1, MAN1A2, MAP1LC3A, MAP1LC3B, MAP1LC3C, MARCHF11, MARK2, MBTPS2, MFGE8, MFSD8, MINAR1, MINAR2, MMD, MMD2, MMGT1, MPPE1, MRAS, MTMR1, MTMR2, MTMR4, MTMR7, MTOR, NBEA,
NCSTN, NDC1, NDFIP1, NDFIP2, NHERF1, NHERF2, NOS1, NOTCH3, NPC1, NPC1L1, NRXN2, NRXN3, NUCB1, NUCB2, OSBPL5, P2RX4, P2RX6, PARD3, PARD3B, PCSK4, PCSK5, PCSK7, PEF1, PER1, PGAP3,
PICALM, PIGR, PITPNM1, PITPNM2, PITPNM3, PJVK, PKN3, PLCB4, PLD1, PRICKLE1, PRKCA, PRKCB, PRKCD, PRKCI, PRKCZ, PTPN1, PTPN2, PTPN5, PTPRR, RAB25, RAB29, RAB33A, RAB33B, RAB4A, RAB4B,
RAC3, RAP1A, RAP1B, RAP2A, RAP2B, RAP2C, RFNG, RHBDF2, RHEBL1, RHOD, RHOF, RND2, RND3, RNF167, RNF185, RNF5, RNFT1, RUFY1, RUFY3, SEC22B, SEC23B, SFT2D1, SFT2D2, SIPA1, SLC22A3,
SLC27A1, SLC27A4, SLC2A10, SLC35B4, SLC37A4, SLC41A1, SLC50A1, SLC7A14, SLC8A1, SLC8A3, SLC9A8, SNAP47, SNTB1, SNX10, SNX11, SNX27, SPHK2, SPINT1, SPNS2, SPPL3, SRI, SSPO, STX12, SUCO, SYT7,
SYTL1, SYTL3, TGFBRAP1, TLR7, TLR8, TLR9, TM6SF2, TM7SF2, TMEM106A, TMEM106C, TMEM135, TMEM150C, TMEM163, TMEM43, TMEM63A, TNK2, TOR1A, TOR1AIP1, TOR1B, TOR4A, TRPM2, TXNDC5, TXNDC8, UBIAD1, USP32,
VAMP1, VAMP2, VAMP3, VAMP7, VEPH1, VLDLR, VMA22, VPS18, VPS39, VPS45, VTI1A, VTI1B, YIPF1, YIPF2, YIPF4, YIPF5, YIPF7, ZDHHC12, ZFYVE27, ZNRF4

Genes annotated directly: is active in, IBA (64):
- A0A5F7ZJN7
- A0A5F8AME6
- AGPAT3 (1-acylglycerol-3-phosphate O-acyltransferase 3)
- AGPAT4 (1-acylglycerol-3-phosphate O-acyltransferase 4)
- AGPAT5 (1-acylglycerol-3-phosphate O-acyltransferase 5)
- ALG2 (ALG2 alpha-1,3/1,6-mannosyltransferase)
- CDK5RAP3 (CDK5 regulatory subunit associated protein 3)
- CHID1 (chitinase domain containing 1)
- CLPTM1 (CLPTM1 regulator of GABA type A receptor forward trafficking)
- CLPTM1L (CLPTM1 like)
- CYB5D2 (cytochrome b5 domain containing 2)
- IFT22 (intraflagellar transport 22)
- LCLAT1 (lysocardiolipin acyltransferase 1)
- LOC114669717 (ras-related protein Rab-1B)
- LPGAT1 (lysophosphatidylglycerol acyltransferase 1)
- LRPAP1 (LDL receptor related protein associated protein 1)
- MOSPD2 (motile sperm domain containing 2)
- NENF (neudesin neurotrophic factor)
- NRBP2 (nuclear receptor binding protein 2)
- PGRMC1 (progesterone receptor membrane component 1)
- PGRMC2 (progesterone receptor membrane component 2)
- PLD3 (phospholipase D family member 3)
- PLD4 (phospholipase D family member 4)
- POGLUT1 (protein O-glucosyltransferase 1)
- POGLUT2 (protein O-glucosyltransferase 2)
- RAB19 (RAB19, member RAS oncogene family)
- RAB1B (RAB1B, member RAS oncogene family)
- RAB20 (RAB20, member RAS oncogene family)
- RAB22A (RAB22A, member RAS oncogene family)
- RAB23 (RAB23, member RAS oncogene family)
- RAB24 (RAB24, member RAS oncogene family)
- RAB28 (RAB28, member RAS oncogene family)
- RAB31 (RAB31, member RAS oncogene family)
- RAB41 (RAB41, member RAS oncogene family)
- RAB5A (RAB5A, member RAS oncogene family)
- RAB5B (RAB5B, member RAS oncogene family)
- RAB6B (RAB6B, member RAS oncogene family)
- RABL2B (RAB, member of RAS oncogene family like 2B)
- RNF139 (ring finger protein 139)
- RNF145 (ring finger protein 145)
- RNF24 (ring finger protein 24)
- SSR4 (signal sequence receptor subunit 4)
- STX10 (syntaxin 10)
- STX11 (syntaxin 11)
- STX16 (syntaxin 16)
- STX17 (syntaxin 17)
- STX19 (syntaxin 19)
- STX1A (syntaxin 1A)
- STX1B (syntaxin 1B)
- STX3 (syntaxin 3)
- STX4 (syntaxin 4)
- STX5 (syntaxin 5)
- STX6 (syntaxin 6)
- STX7 (syntaxin 7)
- SYVN1 (synoviolin 1)
- TMCC1 (transmembrane and coiled-coil domain family 1)
- TMCC2 (transmembrane and coiled-coil domain family 2)
- TMCC3 (transmembrane and coiled-coil domain family 3)
- TMEM230 (transmembrane protein 230)
- TMX1 (thioredoxin related transmembrane protein 1)
- TMX4 (thioredoxin related transmembrane protein 4)
- VMA12 (vacuolar ATPase assembly factor VMA12)
- VMP1 (vacuole membrane protein 1)
- WLS (Wnt ligand secretion mediator)

Genes annotated directly: is active in, IBA | located in, IEA (4):
DNAJC1, RAB32, RAB38, SLC2A4
